GO term: heme A synthase activity
Species: Xenopus tropicalis
Database: Gene Ontology annotations
Description: Catalysis of the reaction: Fe(II)-heme o + 2 acceptor + H2O = Fe(II)-heme a + 2 acceptor-H2. The conversion of heme o to heme a occcurs by two successive hydroxylations of the methyl group at C8 using water as the oxygen source. The first hydroxylation forms heme i, the second hydroxylation results in an unstable dihydroxymethyl group, which spontaneously dehydrates, resulting in the formyl group of heme A.
Identifier: GO:0120547
Parent terms: is a oxidoreductase activity, acting on CH or CH2 groups
Aspect: molecular function
Evidence codes: IBA biological aspect of ancestor; IEA electronic annotation

Genes annotated directly (1):
- cox15 (cytochrome c oxidase assembly homolog COX15): enables, IEA; IBA
